Organism: Homo sapiens
Source: TransmiR v3, ChIP-seq

Level 1: binding at a predicted promoter (63):
hsa-mir-10394, hsa-mir-10395, hsa-mir-10525, hsa-mir-12126, hsa-mir-12136, hsa-mir-1227, hsa-mir-1243, hsa-mir-1301, hsa-mir-1302-10, hsa-mir-1302-3, hsa-mir-146b, hsa-mir-153-1, hsa-mir-22, hsa-mir-2467, hsa-mir-2682, hsa-mir-30c-1, hsa-mir-30e, hsa-mir-3134, hsa-mir-3180-1, hsa-mir-3180-2, hsa-mir-3180-3, hsa-mir-3180-4, hsa-mir-3198-2, hsa-mir-335, hsa-mir-340,
hsa-mir-3928, hsa-mir-422a, hsa-mir-4440, hsa-mir-4441, hsa-mir-4466, hsa-mir-4503, hsa-mir-4520-2, hsa-mir-4665, hsa-mir-4687, hsa-mir-4716, hsa-mir-4751, hsa-mir-4754, hsa-mir-4793, hsa-mir-486-1, hsa-mir-5004, hsa-mir-5093, hsa-mir-5187, hsa-mir-563, hsa-mir-564, hsa-mir-5704, hsa-mir-613, hsa-mir-6132, hsa-mir-626, hsa-mir-6511a-1, hsa-mir-6511a-2,
hsa-mir-6529, hsa-mir-6745, hsa-mir-6753, hsa-mir-6770-1, hsa-mir-6770-2, hsa-mir-6770-3, hsa-mir-6784, hsa-mir-6789, hsa-mir-6859-2, hsa-mir-7-3, hsa-mir-7161, hsa-mir-8082, hsa-mir-9-3

Level 2: binding at a promoter supported by high-throughput data (103):
- hsa-mir-4646
- hsa-mir-106b
- hsa-mir-1178
- hsa-mir-762
- hsa-mir-922
- hsa-mir-4517
- hsa-mir-4512
- hsa-mir-591
- hsa-mir-6803
- hsa-mir-2116
- hsa-mir-5094
- hsa-mir-4485
- hsa-mir-3652
- hsa-mir-3940
- hsa-mir-3157
- hsa-mir-499a
- hsa-mir-6793
- hsa-mir-3651
- hsa-mir-4659a
- hsa-mir-580
- hsa-mir-933
- hsa-mir-4434
- hsa-mir-5001
- hsa-mir-6804
- hsa-mir-4744
- hsa-mir-4470
- hsa-mir-5706
- hsa-mir-8086
- hsa-mir-3115
- hsa-mir-4315-2
- hsa-mir-6515
- hsa-mir-4258
- hsa-mir-628
- hsa-mir-6806
- hsa-mir-6802
- hsa-mir-8055
- hsa-mir-6862-1
- hsa-mir-4438
- hsa-mir-1287
- hsa-mir-3192
- hsa-mir-3654
- hsa-mir-550a-1
- hsa-mir-4748
- hsa-mir-4642
- hsa-mir-5697
- hsa-mir-3158-1
- hsa-mir-6752
- hsa-mir-6812
- hsa-mir-4727
- hsa-mir-6759
- hsa-mir-5089
- hsa-mir-4511
- hsa-mir-4721
- hsa-mir-5009
- hsa-mir-6766
- hsa-mir-3662
- hsa-mir-3130-2
- hsa-mir-4515
- hsa-mir-2909
- hsa-mir-6848
- hsa-mir-6884
- hsa-mir-4720
- hsa-mir-1914
- hsa-mir-25
- hsa-mir-454
- hsa-mir-1253
- hsa-mir-1236
- hsa-mir-5091
- hsa-mir-3916
- hsa-mir-1288
- hsa-mir-6783
- hsa-mir-638
- hsa-mir-761
- hsa-mir-301a
- hsa-mir-6785
- hsa-mir-7111
- hsa-mir-6859-3
- hsa-mir-4745
- hsa-mir-609
- hsa-mir-7113
- hsa-mir-4315-1
- hsa-mir-6877
- hsa-mir-320a
- hsa-mir-6516
- hsa-mir-3144
- hsa-mir-4765
- hsa-mir-1278
- hsa-mir-6501
- hsa-mir-6878
- hsa-mir-4691
- hsa-mir-3607
- hsa-mir-3655
- hsa-mir-3146
- hsa-mir-4448
- hsa-mir-5582
- hsa-mir-93
- hsa-mir-3680-1
- hsa-mir-6778
- hsa-mir-1289-1
- hsa-mir-6801
- hsa-mir-647
- hsa-mir-6791
- hsa-mir-6862-2

Transcription factor: HMGXB3 (HMG-box containing 3)
